Organism: Homo sapiens
Source: miEAA, miRTarBase mature

microRNAs (105):
hsa-let-7b-5p, hsa-let-7c-5p, hsa-miR-103a-3p, hsa-miR-106a-5p, hsa-miR-106b-5p, hsa-miR-107, hsa-miR-122-5p, hsa-miR-1233-5p, hsa-miR-1244, hsa-miR-129-5p, hsa-miR-1301-3p, hsa-miR-1304-3p, hsa-miR-1307-3p, hsa-miR-140-5p, hsa-miR-142-5p, hsa-miR-143-5p, hsa-miR-148a-3p, hsa-miR-17-5p, hsa-miR-196a-3p, hsa-miR-204-5p, hsa-miR-20a-5p, hsa-miR-20b-5p, hsa-miR-211-5p, hsa-miR-2681-5p, hsa-miR-299-5p,
hsa-miR-302c-5p, hsa-miR-30a-5p, hsa-miR-30b-5p, hsa-miR-30c-5p, hsa-miR-30d-5p, hsa-miR-30e-5p, hsa-miR-3135b, hsa-miR-3145-3p, hsa-miR-3149, hsa-miR-3194-3p, hsa-miR-325, hsa-miR-329-5p, hsa-miR-3652, hsa-miR-3680-3p, hsa-miR-3681-5p, hsa-miR-3691-5p, hsa-miR-375-3p, hsa-miR-3923, hsa-miR-4258, hsa-miR-4284, hsa-miR-432-3p, hsa-miR-4430, hsa-miR-4438, hsa-miR-4446-5p, hsa-miR-450b-5p,
hsa-miR-451b, hsa-miR-4520-3p, hsa-miR-4638-5p, hsa-miR-4648, hsa-miR-4654, hsa-miR-4703-3p, hsa-miR-4707-3p, hsa-miR-4735-5p, hsa-miR-4755-5p, hsa-miR-4769-5p, hsa-miR-4775, hsa-miR-4797-5p, hsa-miR-495-3p, hsa-miR-5006-3p, hsa-miR-504-3p, hsa-miR-5047, hsa-miR-507, hsa-miR-5197-3p, hsa-miR-519a-3p, hsa-miR-519b-3p, hsa-miR-519c-3p, hsa-miR-519d-3p, hsa-miR-526b-3p, hsa-miR-545-3p, hsa-miR-557,
hsa-miR-5590-3p, hsa-miR-5688, hsa-miR-5691, hsa-miR-5693, hsa-miR-5698, hsa-miR-590-3p, hsa-miR-595, hsa-miR-599, hsa-miR-623, hsa-miR-6499-3p, hsa-miR-6507-3p, hsa-miR-6513-3p, hsa-miR-6516-5p, hsa-miR-6716-5p, hsa-miR-6741-3p, hsa-miR-6778-5p, hsa-miR-6787-3p, hsa-miR-6789-3p, hsa-miR-6805-3p, hsa-miR-6832-3p, hsa-miR-6849-5p, hsa-miR-6890-3p, hsa-miR-7-1-3p, hsa-miR-7-2-3p, hsa-miR-7151-3p,
hsa-miR-7156-3p, hsa-miR-759, hsa-miR-7852-3p, hsa-miR-877-3p, hsa-miR-93-5p

microRNA set: RAB10
